Organism: Danio rerio
Source: Alliance of Genome Resources disease annotations
Evidence codes: IEA electronic annotation

Associated genes (2):
- nefla (neurofilament light chain a): implicated via orthology, IEA based on NEFL (Hsa), Nefl (Mmu)
- neflb (neurofilament light chain b): implicated via orthology, IEA based on NEFL (Hsa), Nefl (Mmu)

Disease: Charcot-Marie-Tooth disease type 2E
A Charcot-Marie-Tooth disease type 2 that has material basis in heterozygous mutation in the light polypeptide neurofilament protein gene (NEFL) on chromosome 8p21.
Identifier: DOID:0110165
Synonyms: autosomal dominant Charcot-Marie-Tooth disease type 2E; Charcot-Marie-Tooth disease, axonal, Type 2E; Charcot-Marie-Tooth neuropathy type 2E; CMT 2E; CMT2E
Parent terms: is a Charcot-Marie-Tooth disease type 2; is a autosomal dominant disease
